GO term: ligase activity
Species: Escherichia coli K-12
Database: Gene Ontology annotations
Description: Catalysis of the joining of two molecules, or two groups within a single molecule, using the energy from the hydrolysis of ATP, a similar triphosphate, or a pH gradient.
Identifier: GO:0016874
Synonyms: synthetase activity
Parent terms: is a catalytic activity
Child terms with annotated genes: ligase activity, forming carbon-oxygen bonds (25); ligase activity, forming carbon-sulfur bonds (17); ligase activity, forming carbon-nitrogen bonds (46); ligase activity, forming carbon-carbon bonds (4); ligase activity, forming phosphoric ester bonds (5); proton-transporting ATP synthase activity, rotational mechanism (9)
Aspect: molecular function
Evidence codes: IBA biological aspect of ancestor; IDA direct assay; IEA electronic annotation

Genes annotated directly (6):
- kbl (2-amino-3-ketobutyrate CoA ligase): enables, IDA PMID:3117785
- lysS (lysine--tRNA ligase): enables, IDA PMID:7782306
- yjfC (peptide--spermidine ligase YjfC): enables, IBA
- lysU (lysyl-tRNA synthetase): enables, IDA PMID:7782306
- ygiC (peptide--spermidine ligase YgiC): enables, IBA
- cysS (cysteine--tRNA ligase): enables, IDA PMID:12662918

Genes annotated directly: enables, IEA (4):
- entF (apo-serine activating enzyme)
- accA (acetyl-CoA carboxyltransferase subunit alpha)
- aspS (aspartate--tRNA ligase)
- accC (biotin carboxylase)

Further genes annotated to more specific terms (95):
- atpG (ATP synthase F1 complex subunit gamma)
- purM (phosphoribosylformylglycinamide cyclo-ligase)
- sucD (succinyl-CoA synthetase subunit alpha)
- fadK (medium-chain-fatty-acid--CoA ligase)
- aas (fused 2-acylglycerophospho-ethanolamine acyltransferase/acyl-acyl carrier protein synthetase)
- bioD (dethiobiotin synthetase)
- leuS (leucine--tRNA ligase)
- trpS (tryptophan--tRNA ligase)
- murF (UDP-N-acetylmuramoyl-tripeptide--D-alanyl-D-alanine ligase)
- metG (methionine--tRNA ligase)
- glyS (glycine--tRNA ligase)
- pncB (nicotinate phosphoribosyltransferase)
- birA (DNA-binding transcriptional repressor/biotin-)
- atpC (ATP synthase F1 complex subunit epsilon)
- glyQ (glycine--tRNA ligase subunit alpha)
- atpH (ATP synthase F1 complex subunit delta)
- ybdK (putative glutamate--cysteine ligase 2)
- pheS (phenylalanine--tRNA ligase)
- gshB (glutathione synthetase)
- citC (citrate lyase synthetase)
- yahF (putative acyl-CoA synthetase YahF)
- rimK (ribosomal protein S6 modification protein)
- thrS (threonine--tRNA ligase)
- carB (carbamoyl-phosphate synthetase large subunit)
- fadD (long-chain-fatty-acid--CoA ligase)
- folC (bifunctional folylpolyglutamate synthetase/dihydrofolate synthetase)
- atpB (ATP synthase Fo complex subunit a)
- rtcB (RNA-splicing ligase)
- murC (UDP-N-acetylmuramate--L-alanine ligase)
- thiF (sulfur carrier protein ThiS adenylyltransferase)
- ligB (DNA ligase B)
- panC (pantothenate synthetase)
- asnB (asparagine synthetase B)
- AllF
- entB (enterobactin synthase component B)
- purC (phosphoribosylaminoimidazole-succinocarboxamide synthase)
- murD (UDP-N-acetylmuramoyl-L-alanine--D-glutamate ligase)
- argG (argininosuccinate synthetase)
- nadE (NH3-dependent NAD(+) synthetase)
- caiC (carnitine--CoA ligase)
- moeB (molybdopterin-synthase adenylyltransferase)
- hisS (histidine--tRNA ligase)
- ddlA (D-alanine--D-alanine ligase A)
- ligA (DNA ligase)
- gss (fused glutathionylspermidine amidase/glutathionylspermidine synthetase)
- ddlB (D-alanine--D-alanine ligase B)
- accD (acetyl-CoA carboxyltransferase subunit beta)
- asnA (asparagine synthetase A)
- murE (UDP-N-acetylmuramoyl-L-alanyl-D-glutamate--2,6-diaminopimelate ligase)
- tcdA (tRNA threonylcarbamoyladenosine dehydratase)
- asnS (asparagine--tRNA ligase)
- alaS (alanine--tRNA ligase/DNA-binding transcriptional repressor)
- carA (carbamoyl-phosphate synthetase small subunit)
- atpD (ATP synthase F1 complex subunit beta)
- paaK (phenylacetate-CoA ligase)
- atpA (ATP synthase F1 complex subunit alpha)
- atpE (ATP synthase Fo complex subunit c)
- glnA (glutamine synthetase)
- purD (phosphoribosylamine--glycine ligase)
- proS (proline--tRNA ligase)
- menE (o-succinylbenzoate--CoA ligase)
- puuA (glutamate-putrescine ligase)
- queC (7-cyano-7-deazaguanine synthase)
- purL (phosphoribosylformylglycinamide synthetase)
- bidA (dethiobiotin synthetase BidA)
- epmA (EF-P-lysine lysyltransferase)
- mpl (UDP-N-acetylmuramate--L-alanyl-gamma-D-glutamyl-meso-2,6-diaminoheptanedioate ligase)
- atpF (ATP synthase Fo complex subunit b)
- glnS (glutamine--tRNA ligase)
- sucC (succinyl-CoA synthetase subunit beta)
- tilS (tRNA(Ile)-lysidine synthetase)
- acs (acetyl-CoA synthetase (AMP-forming))
- ileS (isoleucine--tRNA ligase)
- pyrG (CTP synthetase)
- gluQ (glutamyl-Q tRNA(Asp) synthetase)
- fliI (flagellar export ATPase FliI)
- prpE (propionyl-CoA synthetase)
- entE (2,3-dihydroxybenzoate-AMP ligase)
- tyrS (tyrosine--tRNA ligase)
- gltX (glutamate--tRNA ligase)
- accB (biotin carboxyl carrier protein)
- purT (phosphoribosylglycinamide formyltransferase 2)
- rtcA (RNA 3'-terminal phosphate cyclase)
- purA (adenylosuccinate synthetase)
- fau (5-formyltetrahydrofolate cyclo-ligase)
- dfp (fused 4'-phosphopantothenoylcysteine decarboxylase and phosphopantothenoylcysteine synthetase)
- guaA (GMP synthetase)
- gshA (glutamate--cysteine ligase)
- argS (arginine--tRNA ligase)
- valS (valine--tRNA ligase)
- lplA (lipoate--protein ligase A)
- purK (5-(carboxyamino)imidazole ribonucleotide synthase)
- serS (serine--tRNA ligase)
- pheT (phenylalanine--tRNA ligase subunit beta)
- pyrB (aspartate carbamoyltransferase catalytic subunit)
